# Dermatopathia pigmentosa reticularis

Organism: Homo sapiens
Source: Enrichr library Rare Diseases AutoRIF ARCHS4 Predictions
Set type: genes associated with a disease
Resource: https://amp.pharm.mssm.edu/geneshot/

Genes (200):
A2ML1, AADACL2, ABCA12, AC007875.2, AC109815.2, ADGRF4, AHNAK2, ALOX12B, ALOXE3, ANKRD13D, ANO1, ANXA8, ANXA8L1, AQP3, ARSH, ASPRV1, BNIPL, BPIFC, BRS3, C6orf132, CALML3, CALML5, CAPNS2, CASP14, CCDC144BP,
CCDC144CP, CCDC162P, CDH3, CDSN, CERS3, CLCA2, COL17A1, CRYBG2, CSTA, CTNNBIP1, CWH43, DCD, DMKN, DSC1, DSC2, DSC3, DSG1, DSG3, DSP, DUOXA1, ENDOU, EPPK1, ERCC6, EVPL, FAM217A,
FAM25BP, FAT2, FGFBP1, FLG, FLG2, FLJ42102, GJB2, GJB3, GJB4, GJB5, GJB6, GLTP, GPR87, GRHL2, GRHL3, GSDMA, GSDMC, HAL, HES2, HMGB1P25, HR, IFFO2, IGFL3, IL17RE, IL20RB,
IL36RN, IL37, IRF6, ITGB6, IVL, JUP, KCNK7, KLC3, KLK10, KLK5, KLK7, KLK8, KPLCE, KPRP, KRT1, KRT10, KRT16, KRT16P6, KRT17, KRT2, KRT5, KRT6A, KRT6B, KRT6C, KRT75,
KRT77, KRT8P2, KRT8P8, KRTDAP, LAD1, LAMA3, LAMC2, LCE1A, LCE1B, LCE1C, LCE1E, LCE1F, LCE2B, LCE2C, LCE2D, LCE6A, LGALS7, LGALS7B, LORICRIN, LSM3P2, LTB4R, LY6D, LY6G6C, LYPD3, LYPD5,
MICA, MSLN, MUC16, NCCRP1, NDRG1, NECTIN1, NECTIN4, OPRM1, OR2T3, PANX3, PCF11, PERP, PGLYRP3, PKP1, PKP3, PLA2G4D, PLA2G4E, PLCH2, PLEKHG3, PLEKHM1P1, PNLIPRP3, POF1B, PPL, PPP1R13L, PROM2,
PSAPL1, PSMA6P4, PTHLH, RAB3D, RP1-20N18.10, RP11-15E1.6, RP11-160N1.11, RP11-261B23.2, RP11-2H8.4, RP11-433O3.1, RP11-452K20.1, RP11-747H12.7, RP11-83M16.4, S100A7, S100A7A, SACK1B, SACK1C, SBSN, SCEL, SDC1, SERPINA12, SERPINB12, SERPINB13, SERPINB5, SF3A3P2,
SFN, SIAE, SLURP1, SNX18P12, SPAG11A, SPATA31D4, SPINK5, SPRR1A, SPRR1B, SPRR2E, STPG2, SULT2B1, TGM1, TINCR, TMPRSS11E, TNS4, TNXB, TP63, TRIM29, UPK1B, UPK3BL1, VPS26AP1, WFDC5, ZNF702P, ZNF750
